GO term: growth cone
Species: Gallus gallus
Database: Gene Ontology annotations
Description: The migrating motile tip of a growing neuron projection, where actin accumulates, and the actin cytoskeleton is the most dynamic.
Identifier: GO:0030426
Parent terms: is a site of polarized growth; part of distal axon
Child terms with annotated genes: growth cone membrane (8); dendritic growth cone (2); axonal growth cone (13)
Aspect: cellular component
Evidence codes: IBA biological aspect of ancestor; IDA direct assay; IEA electronic annotation; ISS sequence or structural similarity

Genes annotated directly (15):
- STMN2 (stathmin 2): is active in, IBA | located in, ISS; IEA
- BASP1 (brain abundant membrane attached signal protein 1): located in, IDA PMID:2148567
- THY1 (Thy-1 cell surface antigen): located in, ISS
- ABITRAM (actin binding transcription modulator): located in, IEA; ISS
- CDK5R2 (cyclin dependent kinase 5 regulatory subunit 2): is active in, IBA
- TENM2 (teneurin transmembrane protein 2): located in, IDA PMID:12361962; IEA
- CBARP (CACN beta subunit associated regulatory protein): colocalizes with, IEA
- FKBP15 (FK506 binding protein 15): is active in, IBA | located in, IEA
- IGF2BP1 (insulin like growth factor 2 mRNA binding protein 1): located in, IDA PMID:16306994; IEA
- CD2AP (CD2 associated protein): is active in, IEA
- DBN1 (drebrin 1): located in, IEA; ISS
- DTNBP1 (dystrobrevin binding protein 1): located in, ISS
- EN2 (engrailed homeobox 2): located in, IDA PMID:16267555
- CTTN (cortactin): colocalizes with, ISS
- CDK5R1 (cyclin dependent kinase 5 regulatory subunit 1): is active in, IBA

Genes annotated directly: located in, IEA (48):
TUBB3, SETX, SYAP1, FRMD7, APBB1, FMR1, LRRTM1, PSEN1, PALLD, APP, COPA, SMN, MYO9A, DCTN2, EPS8, UNC5C, WHRN, CRTAC1, MYH10, MAP3K12, MAPK8IP3, CIB1, TOR1A, TWF2, CDK5,
PTPRS, LRRK2, WDR47, ZNF804A, DPYSL3, INPP5J, EXOC8, GDPD5, LRIG2, DVL1, ZPR1, ELAVL4, DSCAM, FGF13, LIMK1, SHTN1, NGFR, EXOC3, COPG2, OTX2, LOC417192, PTPRD, KIF21B

Further genes annotated to more specific terms (16):
- FLRT3 (fibronectin leucine rich transmembrane protein 3)
- OLFM1 (olfactomedin 1)
- L1CAM (L1 cell adhesion molecule)
- COBL (cordon-bleu WH2 repeat protein)
- HSP90AB1 (heat shock protein 90 alpha family class B member 1)
- GPM6A (glycoprotein M6A)
- C9orf72 (C9orf72-SMCR8 complex subunit homolog)
- GAP43 (growth associated protein 43)
- KIF21A (kinesin family member 21A)
- NRP1 (neuropilin 1)
- EXOC7 (exocyst complex component 7)
- LAMP5 (lysosomal associated membrane protein family member 5)
- TRPV2 (transient receptor potential cation channel subfamily V member 2)
- ZFYVE27 (zinc finger FYVE-type containing 27)
- MYO10L (myosin-X-like)
- EXOC4 (exocyst complex component 4)
